Organism: Homo sapiens
Source: Rat Genome Database disease ontology annotations
Evidence codes: IAGP association of genotype and phenotype

Genes annotated directly (1):
- SNF8 (SNF8 subunit of ESCRT-II): IAGP from ClinVar; IAGP from OMIM

Disease: developmental and epileptic encephalopathy 115
A developmental and epileptic encephalopathy that is characterized by severe developmental delay and epileptic encephalopathy, massive reduction of white matter, hypo-/aplasia of the corpus callosum, neurodevelopmental arrest, and early death and that has material basis in homozygous or compound heterozygous mutation in the SNF8 gene on chromosome 17q21.
Identifier: DOID:0051087
Synonyms: DEE115
Parent terms: is a autosomal recessive disease; is a developmental and epileptic encephalopathy
